Organism: Caenorhabditis elegans
Source: Alliance of Genome Resources disease annotations
Evidence codes: IEA electronic annotation

Associated genes (7):
- set-28 (SET domain-containing protein): marker via orthology, IEA based on KMT2E (Hsa)
- sex-1 (Steroid hormone receptor family member cnr14): implicated via orthology, IEA based on RARA (Hsa)
- unc-62 (Homeobox protein unc-62): implicated via orthology, IEA based on CUP9 (Sce)
- ulp-5 (Ubiquitin-like protease family profile domain-containing protein): implicated via orthology, IEA based on ULP2 (Sce)
- ncam-1 (NCAM (neural cell adhesion molecule) homolog): marker via orthology, IEA based on NCAM1 (Hsa)
- zfp-2 (Zinc finger protein zfp-2): implicated via orthology, IEA based on ZBTB16 (Hsa)
- nhl-2 (B box-type domain-containing protein): implicated via orthology, IEA based on PML (Hsa)

Disease: acute promyelocytic leukemia
An acute myeloid leukemia characterized by accumulation of promyelocytes in the bone marrow and by a translocation between chromosomes 15 and 17.
Identifier: DOID:0060318
Synonyms: acute myeloblastic leukaemia type 3; acute myeloblastic leukemia type 3; acute myeloid leukaemia M3; acute myeloid leukemia, M3; acute promyelocytic leukaemia; acute promyelocytic leukemias
Parent terms: is a acute myeloid leukemia
